regulation of heart morphogenesis
Bos taurus, Gene Ontology annotations

Any process that modulates the frequency, rate or extent of heart morphogenesis.

Identifier: GO:2000826
Parent terms: is a regulation of animal organ morphogenesis
Regulates: regulates heart morphogenesis
Child terms with annotated genes: heart induction (4)
Aspect: biological process
Evidence codes: IEA electronic annotation

Genes annotated directly (1):
- SMO (smoothened, frizzled class receptor): involved in, IEA

Further genes annotated to more specific terms (4):
BMP4 GATA5 MESP1 ROBO2
